Organism: Homo sapiens
Source: Enrichr library Jensen COMPARTMENTS
Set type: proteins located in a subcellular compartment
Resource: http://compartments.jensenlab.org/

Genes (276):
ABCA12, ACKR1, ADAM8, ADAMTS19, AGO2, AGR2, ALAS2, ALDH1A3, AMH, AMHR2, APPL1, APRT, AR, ARX, ATP7A, BAHD1, BBS9, BMP15, BPY2, BPY2B, BPY2C, BRCA1, C14orf180, CA2, CACNA1F,
CBX2, CCDC57, CD99, CD99L2, CDKL5, CEACAM18, CECR2, CEP170, CES5A, CHCHD7, CLCN4, CLDN14, CLEC12B, CLOCK, CLTC, COL4A6, COP1, CPQ, CSF2RA, CYB5A, CYRIB, DACH2, DAZ1, DAZ4, DAZAP1,
DAZL, DDN, DDX3X, DDX3Y, DGAT1, DLG3, DMD, DMRT1, DSCAM, DSE, DUSP8, DYNLT3, ECEL1, ECHS1, ESCO2, F8, FAM110B, FAN1, FGF16, FGF9, FHIT, FIGLA, FLCN, FLRT2, FMR1,
FOXL2, FTHL17, GABRA3, GABRA4, GABRB1, GALK1, GDF9, GJA8, GJB1, GK, GNPDA1, GYS1, H2AX, H4C1, H4C11, H4C12, H4C13, H4C14, H4C15, H4C16, H4C2, H4C3, H4C4, H4C5, H4C6,
H4C8, H4C9, HAGH, HARS1, HARS2, HES1, HFM1, HLA-DRA, HPRT1, HSFY1, HSFY2, HTR1F, IGLL5, IKBKG, IL1RAPL1, IQSEC2, IRX3, IRX6, JADE3, JMJD6, JPT1, JPX, KBTBD2, KCNK6, KDM5D,
KDR, KIF1B, KLF8, KLHDC2, L3MBTL1, LDHA, LGI4, LHX1, LHX4, LHX9, LIN54, LRFN1, LSM5, MACROH2A1, MACROH2A2, MAGT1, MC1R, MCM8, MCM9, MEA1, MECP2, MLH1, MPZ, MSL2, MT-CYB,
MT3, MTRR, MYBL1, MYL4, NANOS3, NECTIN2, NEXMIF, NF2, NLRP12, NOBOX, NOTUM, NPFFR2, NPHP1, NPHP4, NPY2R, NR1I2, NTNG1, NTNG2, OAT, OCRL, OR6C2, PAPPA2, PDCL2, PDE3A, PDHA1,
PDHA2, PGK1, PGK2, PGRMC1, PGRMC2, PIGG, PIM2, PIM3, PITX1, PKD1P1, PLAG1, PLD5, PMP22, PNPLA8, POF1B, POLA1, POLL, PRAME, PRCD, PRDM9, PRKG1, PRLH, PRPF31, PRPF8, PTER,
RBMX, RBMY1A1, RBMY1D, RNMT, RNU11, RPL23A, RPS4X, RPS4Y1, RSPO1, RXFP2, SCAI, SCARNA3, SCN1B, SDHD, SH2D1A, SHOX, SIGLEC12, SLC14A1, SLC16A2, SLC25A31, SLC25A6, SLC35A3, SLC39A5, SLCO1C1, SMC3,
SNCA, SNORA19, SNX22, SOX3, SPANXA1, SPINK6, SPINT2, SRR, SRY, STAG3, STS, SULT2B1, SYCE1, SYCE3, SYCP3, TBC1D25, TESK1, TEX13A, TEX13B, TMPRSS6, TOX, TRI-AAT9, TSIX, TSPAN7, TSPY1,
TSPY10, TUBD1, UBL4A, UQCC1, UROD, USP9Y, UTY, VCY, VPS13B, WNT10A, WNT4, WNT6, XDH, XG, XIRP1, XIST, XPNPEP2, YWHAH, ZCCHC7, ZDHHC15, ZFX, ZFY, ZGPAT, ZNF611, ZNF75A,
ZPBP

Set: Autosome
